GO term: RNA polymerase complex
Species: Saccharomyces cerevisiae S288C
Database: Gene Ontology annotations
Description: Any complex that possesses RNA polymerase activity; generally comprises a catalytic subunit and one or more additional subunits.
Identifier: GO:0030880
Synonyms: multisubunit RNA polymerase
Parent terms: is a transferase complex, transferring phosphorus-containing groups; is a intracellular protein-containing complex
Child terms with annotated genes: DNA-directed RNA polymerase complex (78)
Aspect: cellular component
Evidence codes: IEA electronic annotation

Genes annotated directly (2):
- RPB4 (DNA-directed RNA polymerase II subunit RPB4): part of, IEA
- RPC17 (DNA-directed RNA polymerase III subunit RPC17): part of, IEA

Further genes annotated to more specific terms (76):
SPT15, SSL1, RPC19, TAF7, RPO21, RPB8, TAF5, CCR4, RPO41, TAF2, RAD3, RTF1, RPB5, RPA49, TAF6, RPA190, MTF1, RPA14, TAF3, POL12, TFB6, RPO26, RPB10, SSL2, RPC10,
SAS5, TOA2, RPB2, RPA12, TAF1, HPR1, TFB5, PRI2, RPC40, CDC73, RET1, TFG1, RPC11, TFB3, TAF4, TOA1, RPO31, CTR9, PRI1, RPA34, RPC25, RPC31, CCL1, TFB2, KIN28,
RPC82, TFB1, TFA1, RPC37, TAF11, LEO1, TFA2, RPC34, TAF13, TAF14, TAF10, POL1, RPB9, TAF12, RPC53, RPA43, RPA135, TAF8, PAF1, TFB4, SPN1, RPB11, TAF9, RPB3, RPB7,
TFG2
